Organism: Homo sapiens
Source: Harmonizome dataset GO Biological Process Annotations 2015
Set type: biological process

Genes (9):
ADA CACNB4 ID2 IKZF1 NKX2-3 RORC STAT5A STAT5B TCF3

Gene set: mucosal-associated lymphoid tissue development
The process whose specific outcome is the progression of mucosal-associated lymphoid tissue over time, from its formation to the mature structure. Mucosal-associated lymphoid tissue is typically found as nodules associated with mucosal epithelia with distinct internal structures including B- and T-zones for the activation of lymphocytes. (Gene Ontology, GO_0048537)
Link: http://amigo.geneontology.org/amigo/term/GO:0048537
